CALU (Homo sapiens): relations recorded in MSigDB transcription factor motif sets

CALU has its expression controlled by EGR1; EGR2; EGR3; ELK1; ESRRA; ETS1; IRF1; SP1; STAT3.